# ZIC2 (Zic family zinc finger 2)

Organism: Homo sapiens
Source: ChEA3 tissue library, breast
Content: genes co-expressed with the factor in samples of this tissue

Co-expressed genes (300):
PURG, CDCA2, C4orf46, PBK, GNPDA1, FZD2, PIMREG, CDC25A, RAD54L, ERI1, CDCA8, C8orf88, CCNB1, TPX2, IPO5, CDC25B, POC1A, CKS2, CDKN2C, CERS1, DEPDC1, SNRNP40, CSPG5, KIF2C, CKAP2,
SIX1, HASPIN, HEXB, CEP55, LOXL2, KIF20A, SUSD5, TMEFF1, CDCA7, SAE1, FEN1, FOXM1, LMNB1, HNRNPA1P16, SKA3, RP11-611L7.2, CDCA5, GGH, TTK, YARS1, RSPO2, GTF2E2, SOWAHD, HNRNPA1, C20orf141,
RPL39P40, CDK4, ERCC6L, HNRNPA0, TP53, CDC25C, CHCHD4, CNOT7, FOXG1, POLR1E, RFC4, FUCA2, POGLUT2, MYBL1, CFL2, SACK1D, RUMY2, KTI12, MCM4, DIAPH3, CENPS-CORT, RCC1, PSRC1, RNF2P1, AURKB,
HACD1, KIF4A, BORA, PARS2, KDM4D, KIFC1, GMNN, NCAPG, TWNK, TXNDC12, MAK16, LMNB2, CDC20, SF3A3, ETV5, PRPF4, BAG2, MAD2L1, ENTR1, EYA4, CDC7, FOXE1, C9orf40, FAM86B2, CIBAR1,
RPF2, BUB1B, PLK1, NEMP1, NECTIN3, PRDX4, HTR1B, KHDRBS1, PRPS1, HS2ST1, CD70, YWHAE, HSPA9, TYMS, PSIP1, TCF19, AGPAT5, CDK2, PDXP, TIMM8A, UTP14A, HMGN2, GTSE1, RP11-513O17.1, CENPO,
PSMC3IP, GATA6, RRS1, FADS1, SPINDOC, DNAJA1, ERLIN1, GEMIN4, UBE2C, PSAT1, SNRPC, MRM3, HNRNPK, CIP2A, EN2, PLS3, AURKA, DLGAP5, PPP1R8, MCM2, INA, USP1, SSRP1, ITM2C, RMI1,
CEP85, KIF23, KIF11, TUBA1C, BUB1, UAP1, TOMM5, XRCC6, MRPL37, POLR3D, NUDCD1, DNAJC8, GAR1, FAM81A, GGACT, NCAPG2, MCM3, PEX39, CCDC86, TEX10, GANAB, HJURP, FBXO5, CCNA2, ELAVL1,
GINS1, MTFR2, INCENP, C18orf54, UHRF1, ANLN, TEX30, H2AZ1, SPDL1, CAMK2N2, WDCP, XPO7, TCP1, CKS1B, MRPL15, PTPRG, DEPDC1B, HDAC1, PHF19, AC108463.2, COQ2, POGLUT3, STIP1, MAGOH, CD320,
ERCC2, PLK4, COX10, CCAR2, CDCA3, PRC1, TCEA1P4, FKBPL, ELP5, ZBTB12, SYDE1, CDC23, C5orf34, DHFR, TAF5, CENPA, MAPRE1, ZIC5, NR2F2, RBM22, HNRNPM, ANXA5, CHAF1A, LDHB, PCNA,
CLTA, MELK, CTPS1, STAC, HMBS, STMN1, DYNC1LI1, PRKCA, NIP7, TKT, STOML2, NCAPH, KIF18B, PPIH, NUDT15, ORC1, PHF6, RP11-248C1.4, C1QBP, ASF1B, THAP10, RBBP4, EMC6, DDX50, RP11-168A11.4,
CTNNAL1, SLC25A32, MYBL2, EEF1A1, STAM, NLN, PLBD1, GTF3C4, ARHGAP11A, TMED6, PFAS, HMGA2, PRMT5, TCEA1, PTBP1, PPAT, MRPL34, SNX7, RITA1, ANP32B, SERBP1, ADSL, CHMP7, HCCS, PAICS,
PRPF8, C1GALT1C1, MZT1, UBE2E1, WASF1, HAUS6, HNRNPR, TTI1, GPX8, TSSK5P, MTERF3, RPA2, HSP90AA1, PSMB7, MSH2, LTV1, ZC3HC1, NUF2, NANP, SMC2, SHCBP1, HOXA10, KIF15, CCDC138, FERMT2
